# VID24

Organism: Saccharomyces cerevisiae
Source: YeastEnrichr library PPI Hubs BioGRID 2018
Set type: interaction partners of the named gene

Genes (169):
ACT1, ADH1, ALD6, ASC1, ATP1, ATP2, CCR4, CCT4, CCT8, CDC19, CDC48, CEP76, CPR1, CRM1, CYS4, DHH1, EAF1, EFT2, ENO2, EXG2, FAS1, FBA1, FBP1, FCY2, FYV10,
GFA1, GID12, GID7, GID8, GOLGA2, GPM1, HEK2, HOM6, HSC82, HSP42, HSP60, HTA1, ICL1, IDH2, IKZF3, ISW1, ITR2, LDLRAP1, LSM12, MCM7, MKT1, MPT5, PAB1, PBP1, PDB1,
PDC1, PDC5, PDI1, PFK1, PFK2, PGI1, PGK1, PMA1, POR1, PSA1, RMD5, RNA14, RNQ1, RPA135, RPB2, RPL10, RPL11A, RPL12A, RPL12B, RPL13A, RPL14A, RPL15A, RPL16A, RPL16B, RPL17A,
RPL17B, RPL18A, RPL19A, RPL1B, RPL20A, RPL21A, RPL22A, RPL23A, RPL24A, RPL24B, RPL25, RPL27B, RPL28, RPL3, RPL30, RPL31B, RPL32, RPL33A, RPL35B, RPL36A, RPL4B, RPL5, RPL6A, RPL7B, RPL8A,
RPL8B, RPL9A, RPP0, RPP1B, RPP2A, RPS0B, RPS11B, RPS12, RPS13, RPS14B, RPS15, RPS16A, RPS17A, RPS18B, RPS19A, RPS1A, RPS1B, RPS2, RPS20, RPS21B, RPS22B, RPS24B, RPS26B, RPS27B, RPS3,
RPS31, RPS4A, RPS5, RPS6B, RPS7A, RPS7B, RPS8B, RPS9B, SAM1, SBP1, SEC27, SEC28, SIS1, SMC2, SSA1, SSA2, SSA4, SSB1, SSB2, SSC1, SSE1, SSZ1, STI1, STM1, TDH2,
TDH3, TEF1, TIF1, TPI1, TRIM27, TRIP6, TSA1, TUB2, URA2, VID27, VID28, VID30, VMA1, VMA2, WHI3, YDJ1, YDR365W-A, YEF3, YGR054W
